UBP1 (Homo sapiens): relations recorded in MSigDB transcription factor motif sets

UBP1 controls expression of ABCB9; ABTB3; ACTA1; ACTN3; AICDA; ANXA8; AP5M1; AQP5; ARID1A; ART1; ATF7IP; B3GALT2; BARX2; BAZ2A; BCL7A; BCL9L; BEST3; BNIP3; BRINP3; BRSK2; BSCL2; C11orf87; CABP1; CACNB2; CAMK2G.
UBP1 controls expression of CCDC85B; CCND2; CDC42SE1; CDKN1B; CDKN2C; CELF3; CHAT; CHD4; CLIP1; CNIH2; CRB1; CSDE1; DAAM1; DACT1; DCLRE1A; DDIT4; DLG2; DNHD1; DOCK9; DPCD; DPP3; EFNA1; EGR2; EIF4G2; ELP4.
UBP1 controls expression of EPHB2; ERP27; EXOC5; F11R; FCRLA; FCRLB; FGR; FHL3; FNDC5; GAB2; GATA3; GFI1; GJC2; GNB3; GPR162; GPR37L1; GRIK3; GRK5; HIVEP3; HJV; HMGA2; HMGN2; HPCA; HPSE2; IGFBP6.
UBP1 controls expression of IMMP1L; INA; JMJD1C; KCNA2; KCNIP2; KCNN3; KCNQ1DN; KIF1B; KLHDC7A; KMT2A; KNCN; KRTCAP2; KTN1; LCK; LDB3; LINC00303; LINC01138; LMO4; LOXL4; LRFN5; LRRTM3; LZTS2; MACROD1; MAN1C1; MBNL2.
UBP1 controls expression of MCAM; MEF2D; MLLT11; MPPED2; MSS51; MYBPH; MYCBP; MYF5; MYO7A; NBEA; NEURL1; NEXN-AS1; NHLH2; NHLRC2; NOL9; NOVA1; NTF3; NXPH4; OGFOD2; P2RX4; P3H3; PACSIN3; PATL1; PCDH9; PCF11.
UBP1 controls expression of PHLDB1; PICALM; PITX3; PKD2L1; PLEKHA6; POLD4; POLL; PPM1A; PPM1J; PPP3CB; PRICKLE1; PSD; PTGFRN; RAB5B; RAPSN; RASGEF1A; RCSD1; RELA; RGR; RGS8; RIN1; RNF121; RNF19B; RPUSD4; RUNX3.
UBP1 controls expression of RXRG; S100A8; SCFD1; SCN3B; SELPLG; SGCG; SGIP1; SH3BGRL3; SHISA4; SKIDA1; SLC18A3; SLC22A17; SLC26A10P; SLITRK5; SMG5; SOX5; SPAG6; SPATA6; SSX2IP; STIM1; SUPT16H; SVIL; SYT6; SYTL1; SYTL2.
UBP1 controls expression of TAS1R1; TBX3; TMEM109; TMEM25; TMEM79; TMOD4; TMT1B; TNNI2; TNNT2; TNNT3; TOR1AIP1; TPCN1; TRIM46; TRIM62; TRIM8; TRIT1; TRPC4; TUBA1A; TXNDC12; USF1; USP54; VAMP1; VAMP3; VPS45; VWA5A.
UBP1 controls expression of WBP1L; WNT10B; XPR1; YTHDF2; ZBTB16; ZBTB18; ZCCHC24; ZMIZ1; ZMYM2; ZMYM4; ZNF385A; ZNF503; ZNF593; ZRANB1.
UBP1 has its expression controlled by MEIS1; NF1; SP1.